Gene list: KEGG_HOMOLOGOUS_RECOMBINATION
Species: Homo sapiens
Database: MSigDB 2026.2.Hs, KEGG legacy pathways
Description: Homologous recombination. Homologous recombination (HR) is essential for the accurate repair of DNA double-strand breaks (DSBs), potentially lethal lesions. HR takes place in the late S-G2 phase of the cell cycle and involves the generation of a single-stranded region of DNA, followed by strand invasion, formation of a Holliday junction, DNA synthesis using the intact strand as a template, branch migration and resolution. It is investigated that RecA/Rad51 family proteins play a central role. The breast cancer susceptibility protein Brca2 and the RecQ helicase BLM (Bloom syndrome mutated) are tumor suppressors that maintain genome integrity, at least in part, through HR.
Exact source: hsa03440

Members (28):
BLM, BRCA2, EME1, MRE11, MUS81, NBN, POLD1, POLD2, POLD3, POLD4, RAD50, RAD51, RAD51B, RAD51C, RAD51D, RAD52, RAD54B, RAD54L, RPA1, RPA2, RPA3, RPA4, SEM1, SSBP1, TOP3A,
TOP3B, XRCC2, XRCC3
